Phenotype: Short 4th toe
Species: Homo sapiens
Database: Human Phenotype Ontology gene annotations
Description: Underdevelopment (hypoplasia) of the fourth toe.
Identifier: HP:0008093
Synonyms: Short fourth toe
Parent terms: is a Short toe

Genes with this phenotype in their diseases (6):
- ADNP (activity dependent neuroprotector homeobox): ADNP-related multiple congenital anomalies - intellectual disability - autism spectrum disorder (OMIM:615873, 1/10)
- COX4I1 (cytochrome c oxidase subunit 4I1): mitochondrial complex IV deficiency, nuclear type 16 (OMIM:619060, 1/2)
- ERI1 (exoribonuclease 1): Hoxha-Aliu syndrome (OMIM:620662, 1/1)
- SVBP (small vasohibin binding protein): neurodevelopmental disorder with ataxia, hypotonia, and microcephaly (OMIM:618569, 1/8)
- TBX3 (T-box transcription factor 3): ulnar-mammary syndrome (OMIM:181450)
- WASF1 (WASP family member 1): neurodevelopmental disorder with absent language and variable seizures (OMIM:618707, 1/5)
